# iron ion binding

Organism: Homo sapiens
Source: miEAA, miRPathDB GO Molecular function mature

microRNAs (2):
hsa-miR-7705, hsa-miR-3191-5p
